Organism: Saccharomyces cerevisiae S288C
Source: Gene Ontology annotations
Aspect: biological process
Evidence codes: IEA electronic annotation

Genes annotated directly (2):
- BRF1 (transcription factor TFIIIB subunit BRF1): involved in, IEA
- SUA7 (transcription factor SUA7): involved in, IEA

Further genes annotated to more specific terms (46):
BDP1, BUR6, CSE2, DAL81, GAL11, HOT1, MED1, MED11, MED2, MED4, MED6, MED7, MED8, NCB2, NHP6A, NHP6B, NUT1, NUT2, PGD1, RGR1, ROX3, RPA49, RRN11, RRN7, SIN4,
SOH1, SPT15, SRB2, SRB4, SRB5, SRB6, SRB7, SUB1, TAF1, TAF10, TAF11, TAF12, TAF13, TAF14, TAF6, TAF7, TAF9, TFG1, TFG2, TOA1, TOA2

GO term: transcription preinitiation complex assembly
The formation of a large multiprotein-DNA complex that self-assembles on gene promoter through the sequential recruitment of the general initiation factors that compose the preinitiation complex (PIC). The PIC engages the RNA polymerase on its DNA template strand and sparks polymerization of the first few RNA nucleotides.
Identifier: GO:0070897
Synonyms: DNA-dependent transcriptional preinitiation complex assembly; DNA-templated transcriptional preinitiation complex assembly
Parent terms: is a protein-DNA complex assembly; part of DNA-templated transcription initiation
Child terms with annotated genes: RNA polymerase I preinitiation complex assembly (4); RNA polymerase II preinitiation complex assembly (41); RNA polymerase III preinitiation complex assembly (6)
